# spindle matrix

Organism: Danio rerio
Source: Gene Ontology annotations
Aspect: cellular component
Evidence codes: IBA biological aspect of ancestor

A proteinaceous, nuclear-derived structure that embeds the microtubule spindle apparatus from pole to pole in a microtubule-independent manner during mitosis.

Genes annotated directly (2):
- znf207a (zinc finger protein 207, a): is active in, IBA
- znf207b (zinc finger protein 207, b): is active in, IBA

Identifier: GO:1990047
Parent terms: is a cellular anatomical structure; part of cytoskeleton
